# MP:0003311 aminoaciduria

Organism: Mus musculus
Source: Enrichr library MGI Mammalian Phenotype 2017
Set type: genes associated with a phenotype

Genes (16):
Akr1a1, Clcn5, Cltrn, Cth, Dbt, Fah, Hgd, Hnf1a, Slc16a10, Slc22a5, Slc23a1, Slc3a1, Slc6a18, Slc6a19, Slc7a7, Slc7a9
